# RELA (RELA proto-oncogene, NF-kB subunit) (part 11 of 15)

Organism: Homo sapiens
Source: GTRD 20.06
Method: at least one ChIP-seq meta-cluster of the factor in the promoter, -1000 to +100 bp from the transcription start site

Bound genes, continued:
LOC105372058, LOC105372061, LOC105372068, LOC105372126, LOC105372143, LOC105372165, LOC105372173, LOC105372209, LOC105372244, LOC105372266, LOC105372295, LOC105372316, LOC105372424, LOC105372430, LOC105372435, LOC105372441, LOC105372480, LOC105372524, LOC105372558, LOC105372705, LOC105372710, LOC105372725, LOC105372753, LOC105372832, LOC105372969,
LOC105372988, LOC105372990, LOC105373175, LOC105373220, LOC105373314, LOC105373346, LOC105373373, LOC105373411, LOC105373418, LOC105373440, LOC105373496, LOC105373559, LOC105373757, LOC105373845, LOC105373888, LOC105373953, LOC105373974, LOC105374041, LOC105374042, LOC105374088, LOC105374114, LOC105374171, LOC105374235, LOC105374308, LOC105374328,
LOC105374409, LOC105374461, LOC105374524, LOC105374593, LOC105374629, LOC105374642, LOC105374645, LOC105374647, LOC105374655, LOC105374768, LOC105374780, LOC105374796, LOC105374901, LOC105374910, LOC105374971, LOC105374974, LOC105374989, LOC105375070, LOC105375115, LOC105375166, LOC105375168, LOC105375268, LOC105375303, LOC105375341, LOC105375484,
LOC105375556, LOC105375610, LOC105375614, LOC105375623, LOC105375635, LOC105375743, LOC105375750, LOC105375753, LOC105375759, LOC105375814, LOC105375826, LOC105375851, LOC105375861, LOC105375878, LOC105375903, LOC105375924, LOC105375971, LOC105375977, LOC105376060, LOC105376070, LOC105376174, LOC105376219, LOC105376292, LOC105376314, LOC105376350,
LOC105376429, LOC105376654, LOC105376713, LOC105376805, LOC105376892, LOC105376944, LOC105377134, LOC105377155, LOC105377198, LOC105377203, LOC105377205, LOC105377261, LOC105377329, LOC105377489, LOC105377603, LOC105377672, LOC105377730, LOC105377858, LOC105377862, LOC105378305, LOC105378333, LOC105378482, LOC105378933, LOC105379030, LOC105379051,
LOC105379100, LOC105379109, LOC105379178, LOC105379224, LOC105379230, LOC105379340, LOC105379342, LOC105379350, LOC107983981, LOC107984010, LOC107984098, LOC107984367, LOC107984377, LOC107984574, LOC107984643, LOC107984761, LOC107984784, LOC107984807, LOC107984827, LOC107984851, LOC107984918, LOC107984948, LOC107984970, LOC107985020, LOC107985028,
LOC107985101, LOC107985122, LOC107985213, LOC107985222, LOC107985380, LOC107985532, LOC107985535, LOC107985579, LOC107985640, LOC107985688, LOC107985792, LOC107986163, LOC107986178, LOC107986237, LOC107986277, LOC107986337, LOC107986375, LOC107986400, LOC107986448, LOC107986494, LOC107986768, LOC107986777, LOC107986822, LOC107986837, LOC107986951,
LOC107987327, LOC110467521, LOC110467522, LOC110467523, LOC112267897, LOC112267969, LOC112267977, LOC112267992, LOC112268018, LOC112268136, LOC112268176, LOC112268252, LOC112268270, LOC112268431, LOC115308161, LOC121296, LOC121725015, LOC122455340, LOC122526780, LOC124900179, LOC124900184, LOC124900192, LOC124900193, LOC124900196, LOC124900202,
LOC124900203, LOC124900204, LOC124900206, LOC124900212, LOC124900217, LOC124900220, LOC124900226, LOC124900228, LOC124900235, LOC124900239, LOC124900240, LOC124900243, LOC124900245, LOC124900247, LOC124900256, LOC124900257, LOC124900263, LOC124900264, LOC124900265, LOC124900266, LOC124900267, LOC124900268, LOC124900269, LOC124900270, LOC124900275,
LOC124900282, LOC124900284, LOC124900285, LOC124900291, LOC124900296, LOC124900297, LOC124900305, LOC124900306, LOC124900307, LOC124900309, LOC124900310, LOC124900312, LOC124900314, LOC124900316, LOC124900320, LOC124900322, LOC124900326, LOC124900330, LOC124900339, LOC124900342, LOC124900346, LOC124900350, LOC124900352, LOC124900361, LOC124900369,
LOC124900370, LOC124900372, LOC124900375, LOC124900376, LOC124900380, LOC124900382, LOC124900394, LOC124900397, LOC124900398, LOC124900399, LOC124900400, LOC124900406, LOC124900409, LOC124900410, LOC124900414, LOC124900423, LOC124900425, LOC124900426, LOC124900427, LOC124900428, LOC124900429, LOC124900430, LOC124900431, LOC124900439, LOC124900442,
LOC124900443, LOC124900452, LOC124900453, LOC124900455, LOC124900457, LOC124900460, LOC124900463, LOC124900470, LOC124900471, LOC124900472, LOC124900473, LOC124900476, LOC124900501, LOC124900503, LOC124900517, LOC124900520, LOC124900521, LOC124900524, LOC124900525, LOC124900526, LOC124900530, LOC124900531, LOC124900536, LOC124900537, LOC124900538,
LOC124900540, LOC124900541, LOC124900552, LOC124900554, LOC124900558, LOC124900559, LOC124900560, LOC124900561, LOC124900562, LOC124900564, LOC124900589, LOC124900609, LOC124900637, LOC124900824, LOC124900883, LOC124900890, LOC124900922, LOC124901075, LOC124901122, LOC124901165, LOC124901186, LOC124901189, LOC124901197, LOC124901355, LOC124901405,
LOC124901409, LOC124901449, LOC124901499, LOC124901524, LOC124901526, LOC124901582, LOC124901612, LOC124901619, LOC124901635, LOC124901826, LOC124901827, LOC124901856, LOC124901858, LOC124901861, LOC124901990, LOC124901995, LOC124902013, LOC124902062, LOC124902076, LOC124902078, LOC124902079, LOC124902081, LOC124902096, LOC124902101, LOC124902105,
LOC124902108, LOC124902178, LOC124902280, LOC124902324, LOC124902338, LOC124902453, LOC124902477, LOC124902534, LOC124902571, LOC124902572, LOC124902573, LOC124902623, LOC124902629, LOC124902709, LOC124902727, LOC124902769, LOC124902803, LOC124902815, LOC124902824, LOC124902847, LOC124902860, LOC124902904, LOC124902923, LOC124902940, LOC124902964,
LOC124903031, LOC124903037, LOC124903074, LOC124903098, LOC124903233, LOC124903372, LOC124903398, LOC124903416, LOC124903418, LOC124903420, LOC124903422, LOC124903423, LOC124903435, LOC124903523, LOC124903567, LOC124903574, LOC124903587, LOC124903615, LOC124903619, LOC124903629, LOC124903667, LOC124903670, LOC124903750, LOC124903852, LOC124903931,
LOC124903956, LOC124904039, LOC124904048, LOC124904151, LOC124904152, LOC124904154, LOC124904242, LOC124904332, LOC124904363, LOC124904380, LOC124904382, LOC124904403, LOC124904411, LOC124904478, LOC124904522, LOC124904535, LOC124904542, LOC124904544, LOC124904553, LOC124904580, LOC124904582, LOC124904585, LOC124904613, LOC124904631, LOC124904634,
LOC124904640, LOC124904642, LOC124904669, LOC124904671, LOC124904686, LOC124904687, LOC124904695, LOC124904701, LOC124904710, LOC124904721, LOC124904767, LOC124904769, LOC124904795, LOC124904812, LOC124904890, LOC124904917, LOC124904963, LOC124904965, LOC124905013, LOC124905065, LOC124905067, LOC124905068, LOC124905092, LOC124905119, LOC124905134,
LOC124905166, LOC124905170, LOC124905258, LOC124905269, LOC124905716, LOC124905951, LOC124906002, LOC124906135, LOC124906140, LOC124906148, LOC124906194, LOC124906195, LOC124906209, LOC124906340, LOC124906345, LOC124906346, LOC124906348, LOC124906377, LOC124906380, LOC124906382, LOC124906685, LOC124906712, LOC124906892, LOC124907725, LOC124907760,
LOC124907878, LOC124907913, LOC124907978, LOC124908064, LOC124909376, LOC124909383, LOC124909401, LOC124909425, LOC124909446, LOC124909496, LOC127814295, LOC128071543, LOC153910, LOC158434, LOC196469, LOC283038, LOC283299, LOC283683, LOC284788, LOC284798, LOC285638, LOC285804, LOC286177, LOC317727, LOC338694,
LOC339298, LOC339685, LOC339966, LOC340512, LOC375196, LOC388282, LOC389199, LOC389602, LOC390251, LOC390332, LOC391092, LOC391711, LOC391741, LOC391768, LOC391798, LOC392145, LOC392787, LOC400026, LOC400622, LOC400748, LOC401957, LOC402192, LOC402229, LOC403312, LOC441179,
LOC442497, LOC613206, LOC643014, LOC643381, LOC644269, LOC644335, LOC644456, LOC644746, LOC644909, LOC645266, LOC645482, LOC645967, LOC646012, LOC646071, LOC646548, LOC647132, LOC728660, LOC729732, LOC729998, LOC730098, LOC730338, LOC730668, LOC780529, LOC791091, LOC93429,
LOH12CR2, LOHAN2, LOLI1, LONP1, LONP2, LONRF1, LONRF2, LONRF3, LORICRIN, LOX, LOXHD1, LOXL1, LOXL1-AS1, LOXL2, LOXL2-AS1, LOXL3, LOXL4, LPAR1, LPAR2, LPAR3, LPAR5, LPAR6, LPCAT1, LPCAT2, LPCAT2BP,
LPCAT3, LPCAT4, LPGAT1, LPGAT1-AS1, LPGAT1P1, LPIN1, LPIN2, LPIN3, LPL, LPO, LPP, LPP-AS2, LPXN, LRAT, LRATD1, LRATD2, LRBA, LRCH1, LRCH3, LRCH4, LRCOL1, LRFN1, LRFN2, LRFN3, LRFN4,
LRFN5, LRG1, LRGUK, LRIF1, LRIG1, LRIG2, LRIG2-DT, LRIG3, LRIG3-DT, LRIT2, LRIT3, LRMDA, LRP1, LRP1-AS, LRP10, LRP11, LRP11-AS1, LRP12, LRP1B, LRP2, LRP2BP, LRP3, LRP4, LRP4-AS1, LRP5,
LRP5L, LRP6, LRP8, LRPAP1, LRPPRC, LRR1, LRRC1, LRRC10B, LRRC14, LRRC14B, LRRC15, LRRC17, LRRC18, LRRC19, LRRC2, LRRC2-AS1, LRRC20, LRRC23, LRRC24, LRRC25, LRRC26, LRRC27, LRRC28, LRRC3, LRRC3-DT,
LRRC31, LRRC32, LRRC32-AS1, LRRC34, LRRC34P2, LRRC36, LRRC37A, LRRC37A11P, LRRC37A16P, LRRC37A17P, LRRC37A3, LRRC37A5P, LRRC37A6P, LRRC37A7P, LRRC37B, LRRC38, LRRC39, LRRC3B, LRRC3C, LRRC4, LRRC40, LRRC41, LRRC42, LRRC43, LRRC45,
LRRC46, LRRC47, LRRC49, LRRC4C, LRRC51, LRRC52-AS1, LRRC55, LRRC56, LRRC57, LRRC58, LRRC59, LRRC61, LRRC63, LRRC69, LRRC7, LRRC7-AS1, LRRC70, LRRC71, LRRC72, LRRC73, LRRC74B, LRRC75A, LRRC75B, LRRC77P, LRRC78P,
LRRC8A, LRRC8B, LRRC8C, LRRC8C-DT, LRRC8D, LRRC8E, LRRC9, LRRCC1, LRRD1, LRRFIP1, LRRFIP2, LRRIQ1, LRRIQ3, LRRK1, LRRK2, LRRN1, LRRN2, LRRN3, LRRN4, LRRTM2, LRRTM3, LRRTM4, LRSAM1, LRTM1, LRTM2,
LRWD1, LSAMP, LSG1, LSINCT5, LSM1, LSM10, LSM11, LSM12, LSM14A, LSM14B, LSM1P2, LSM2, LSM2P1, LSM3, LSM4, LSM5, LSM6, LSM7, LSM8, LSMEM1, LSMEM2, LSP1, LSP1P2, LSP1P4, LSR,
LSS, LST1, LTA, LTA4H, LTAP1, LTB, LTB4R, LTB4R2, LTBP1, LTBP2, LTBP3, LTBP4, LTBR, LTC4S, LTF, LTK, LTN1, LTO1, LTO1P1, LTV1, LUARIS, LUC7L, LUC7L2, LUC7L3, LUCAT1,
LUM, LURAP1L, LURAP1L-AS1, LUZP1, LUZP6, LVRN, LXN, LY6D, LY6E, LY6G5C, LY6G6D, LY6H, LY6K, LY6L, LY6S-AS1, LY75, LY75-CD302, LY86, LY86-AS1, LY9, LY96, LYAR, LYG2, LYL1, LYLDT1,
LYN, LYNX1, LYPD1, LYPD2, LYPD3, LYPD4, LYPD5, LYPD6, LYPD6B, LYPLA1, LYPLA2, LYPLAL1, LYPLAL1-DT, LYRM1, LYRM2, LYRM4, LYRM4-AS1, LYRM7, LYRM9, LYSET, LYSMD1, LYSMD2, LYSMD3, LYSMD4, LYST,
LYVE1, LYZ, LYZL1, LYZL2, LYZL4, LYZL6, LZIC, LZTFL1, LZTR1, LZTS1, LZTS2, LZTS3, M1AP, M6PR, MAB21L1, MAB21L2, MAB21L3, MAB21L4, MACC1, MACC1-OT1, MACF1, MACIR, MACO1, MACROD1, MACROD2,
MACROD2-IT1, MACROH2A1, MACROH2A2, MAD1L1, MAD2L1, MAD2L1BP, MAD2L2, MADCAM1, MADD, MADD-AS1, MAEA, MAEL, MAF, MAF1, MAFA, MAFB, MAFF, MAFG, MAFG-AS1, MAFK, MAFTRR, MAG, MAGEA1, MAGEA11, MAGEA4,
MAGEB1, MAGEB10, MAGEB17, MAGEB2, MAGEB4, MAGEB6B, MAGEC3, MAGED1, MAGED2, MAGEF1, MAGEH1, MAGI1, MAGI1-AS1, MAGI1-IT1, MAGI2, MAGI2-AS3, MAGI3, MAGIX, MAGOH, MAGOH-DT, MAGOHB, MAGT1, MAHAC, MAIP1, MAJIN,
MAK, MAK16, MAL, MAL2, MALAT1, MALL, MALRD1, MALRD1-AS1, MALSU1, MALT1, MALT1-AS1, MAMDC2, MAMDC2-AS1, MAMDC4, MAML1, MAML2, MAML3, MAMLD1, MAMSTR, MAN1A1, MAN1A2, MAN1B1, MAN1B1-DT, MAN1C1, MAN2A1,
MAN2A2, MAN2B1, MAN2B2, MAN2C1, MANBA, MANBAL, MANCR, MANEA, MANEA-DT, MANEAL, MANF, MANSC1, MANSC4, MAOA, MAOB, MAP10, MAP1A, MAP1B, MAP1LC3A, MAP1LC3B, MAP1LC3B2, MAP1S, MAP2, MAP2K1, MAP2K2,
MAP2K3, MAP2K4, MAP2K4P1, MAP2K5, MAP2K5-DT, MAP2K6, MAP2K7, MAP3K1, MAP3K10, MAP3K11, MAP3K12, MAP3K13, MAP3K14, MAP3K15, MAP3K19, MAP3K2, MAP3K2-DT, MAP3K20, MAP3K20-AS1, MAP3K21, MAP3K3, MAP3K4, MAP3K4-AS1, MAP3K5, MAP3K5-AS1,
MAP3K6, MAP3K7, MAP3K7CL, MAP3K8, MAP3K9, MAP3K9-DT, MAP4, MAP4K1, MAP4K2, MAP4K3, MAP4K3-DT, MAP4K4, MAP4K5, MAP6, MAP6D1, MAP7, MAP7-AS1, MAP7D1, MAP7D2, MAP7D3, MAP9, MAPDA, MAPK1, MAPK10, MAPK10-AS1,
MAPK11, MAPK12, MAPK13, MAPK14, MAPK15, MAPK1IP1L, MAPK3, MAPK4, MAPK6, MAPK6-DT, MAPK7, MAPK8, MAPK8IP1, MAPK8IP2, MAPK8IP3, MAPK8IP3-AS1, MAPK9, MAPK9-DT, MAPKAP1, MAPKAPK2, MAPKAPK3, MAPKAPK5, MAPKAPK5-AS1, MAPKBP1, MAPRE1,
MAPRE2, MAPRE3, MAPT, MAPT-IT1, MARCHF1, MARCHF10, MARCHF10-AS1, MARCHF10-DT, MARCHF11-AS1, MARCHF2, MARCHF3, MARCHF4, MARCHF5, MARCHF6, MARCHF6-DT, MARCHF7, MARCHF8, MARCHF9, MARCKS, MARCKSL1, MARCO, MARCOL, MARF1, MARK1, MARK2,
MARK2P12, MARK2P13, MARK2P5, MARK3, MARK4, MARS1, MARS2, MARVELD1, MARVELD2, MARVELD3, MAS1LP1, MASCRNA, MASP1, MASP2, MAST1, MAST2, MAST3, MAST4, MASTL, MAT1A, MAT2A, MAT2B, MATCAP1, MATCAP2, MATK,
MATN1, MATN1-AS1, MATN2, MATN3, MATN4, MATR3, MAU2, MAVS, MAX, MAX-AS1, MAZ, MB, MB21D2, MBD1, MBD2, MBD3, MBD3L1, MBD4, MBD5, MBD6, MBIP, MBL1P, MBL2, MBL3P, MBLAC1,
MBLAC2, MBNL1, MBNL1-AS1, MBNL2, MBNL3, MBOAT1, MBOAT2, MBOAT4, MBOAT7, MBP, MBTD1, MBTPS1, MBTPS2, MC1R, MC3R, MC5R, MCAM, MCAT, MCC, MCCC1, MCCC2, MCCD1, MCEE, MCEMP1, MCF2L,
MCF2L2, MCFD2, MCFD2-AS1, MCHR1, MCHR2, MCHR2-AS1, MCIDAS, MCL1, MCM10, MCM2, MCM3, MCM3AP, MCM3AP-AS1, MCM4, MCM5, MCM6, MCM7, MCM8, MCM8-AS1, MCM9, MCMBP, MCMDC2, MCOLN1, MCOLN2, MCOLN3,
MCPH1, MCPH1-DT, MCRIP1, MCRIP2, MCRIP2P2, MCRS1, MCTP1, MCTP2, MCTS1, MCTS2, MCU, MCUB, MCUR1, MDC1, MDC1-AS1, MDFI, MDFIC, MDGA1, MDGA2, MDH1, MDH1B, MDH2, MDK, MDM2, MDM4,
MDN1, MDP1, MDS2, ME1, ME2, ME3, MEA1, MEAF6, MEAK7, MECOM, MECOM-AS1, MECP2, MECR, MED1, MED10, MED11, MED12, MED12L, MED13, MED13L, MED14, MED15, MED15P6, MED15P9, MED16,
MED17, MED18, MED19, MED20, MED21, MED22, MED23, MED24, MED25, MED26, MED27, MED28, MED28-DT, MED28P3, MED28P6, MED29, MED30, MED31, MED4, MED6, MED7, MED8, MED9, MEDAG, MEF2A,
MEF2C, MEF2C-AS1, MEF2C-AS2, MEF2D, MEFV, MEG3, MEGF10, MEGF11, MEGF6, MEGF8, MEGF9, MEI1, MEIG1, MEIKIN, MEIOB, MEIOC, MEIOSIN, MEIS1, MEIS1-AS2, MEIS2, MEIS3, MELK, MELTF, MELTF-AS1, MEMO1,
MEMO1P4, MEMO1P5, MEN1, MEOX1, MEOX2, MEPCE, MERTK, MESD, MESDP1, MESP1, MEST, MESTIT1, MET, METAP1, METAP1D, METAP2, Metazoa_SRP, METRN, METRNL, METTL1, METTL13, METTL14, METTL14-DT, METTL15, METTL16,
METTL17, METTL18, METTL21A, METTL21AP1, METTL21EP, METTL22, METTL23, METTL25, METTL25B, METTL26, METTL27, METTL2A, METTL2B, METTL3, METTL4, METTL5, METTL5P3, METTL6, METTL8, METTL9, MEX3A, MEX3B, MEX3C, MEX3D, MFAP1,
MFAP2, MFAP3, MFAP4, MFAP5, MFF, MFF-DT, MFFP3, MFGE8, MFHAS1, MFN1, MFN2, MFNG, MFRP, MFSD1, MFSD11, MFSD12, MFSD2A, MFSD2B, MFSD6, MFSD6L, MFSD8, MGA, MGAM, MGAM2, MGAT1,
MGAT2, MGAT3, MGAT4A, MGAT4B, MGAT4C, MGAT4EP, MGAT5, MGAT5B, MGC12916, MGC16275, MGC27382, MGLL, MGME1, MGMT, MGP, MGRN1, MGST1, MGST2, MGST3, MHENCR, MIA, MIA2, MIA2-AS1, MIA3, MIAT,
MIATNB, MIB1, MIB2, MICA, MICA-AS1, MICAL1, MICAL2, MICAL3, MICALL1, MICALL2, MICB, MICF, MICOS10, MICOS10-DT, MICOS13, MICU1, MICU2, MICU3, MID1, MID1IP1, MID2, MIDEAS, MIDEAS-AS1, MIDN, MIEF1,
MIEF2, MIEN1, MIER1, MIER2, MIER3, MIF, MIF4GD, MIF4GD-DT, MIGA1, MIGA2, MIIP, MILIP, MILR1, MIMS1, MIMS2, MIMT1, MINAR1, MINCR, MINDY1, MINDY2, MINDY2-DT, MINDY3, MINDY4, MINDY4B, MINK1,
MINPP1, MIOS, MIOX, MIP, MIPEP, MIPEPP3, MIPOL1, MIR1-1HG, MIR100HG, MIR101-2, MIR103A1, MIR103A2, MIR103B1, MIR105-1, MIR105-2, MIR106B, MIR107, MIR10B, MIR1179, MIR1180, MIR1185-1, MIR1193, MIR1200, MIR1205, MIR1206,
MIR1207, MIR1208, MIR1224, MIR1225, MIR1226, MIR122HG, MIR1237, MIR1238, MIR124-2HG, MIR124-3, MIR1244-2, MIR1245B, MIR1246, MIR1249, MIR1250, MIR1253, MIR1255B2, MIR1256, MIR125A, MIR125B1, MIR125B2, MIR126, MIR1260B, MIR1261, MIR1262,
MIR1263, MIR1269B, MIR127, MIR1271, MIR1273C, MIR1273H, MIR1275, MIR1276, MIR1279, MIR128-1, MIR1282, MIR1283-2, MIR1284, MIR1285-1, MIR1286, MIR1288, MIR1289-1, MIR129-1, MIR129-2, MIR1291, MIR1293, MIR1297, MIR1298, MIR1299, MIR1302-3,
MIR1302-4, MIR1302-5, MIR1302-8, MIR1305, MIR130A, MIR130AHG, MIR132, MIR1322, MIR133A1HG, MIR1343, MIR135B, MIR137HG, MIR138-2, MIR141, MIR142HG, MIR145, MIR146B, MIR1470, MIR148A, MIR150, MIR151A, MIR152, MIR153-1, MIR153-2, MIR1538,
MIR154, MIR155HG, MIR15B, MIR16-2, MIR17HG, MIR181A1, MIR181A2HG, MIR181B1, MIR181B2, MIR182, MIR183, MIR184, MIR186, MIR188, MIR190A, MIR190B, MIR191, MIR1910, MIR1911, MIR1915, MIR1915HG, MIR193A, MIR193B, MIR193BHG, MIR194-1,
MIR194-2HG, MIR196A1, MIR196A2, MIR1972-1, MIR1976, MIR199A2, MIR199B, MIR200B, MIR200C, MIR200CHG, MIR203A, MIR203B, MIR205HG, MIR208B, MIR210, MIR210HG, MIR211, MIR2113HG, MIR2114, MIR2116, MIR2117HG, MIR212, MIR216A, MIR217, MIR218-2,
MIR219A1, MIR219A2HG, MIR219B, MIR221, MIR222, MIR223HG, MIR2278, MIR22HG, MIR2355, MIR23A, MIR23B, MIR2467, MIR25, MIR27A, MIR27B, MIR2909, MIR298, MIR300, MIR301A, MIR301B, MIR3065, MIR3074, MIR30A, MIR30D, MIR31,
MIR3116-2, MIR3117, MIR3121, MIR3124, MIR3126, MIR3129, MIR3131, MIR3132, MIR3133, MIR3135A, MIR3135B, MIR3136, MIR3137, MIR3142HG, MIR3143, MIR3146, MIR3147, MIR3147HG, MIR3148, MIR3149, MIR3150BHG, MIR3153, MIR3154, MIR3155A, MIR3156-1,
MIR3158-1, MIR3158-2, MIR3159, MIR3160-1, MIR3160-2, MIR3163, MIR3164, MIR3165, MIR3166, MIR3168, MIR3170, MIR3173, MIR3174, MIR3177, MIR3178, MIR3180-4, MIR3180-5, MIR3181, MIR3185, MIR3186, MIR3187, MIR3188, MIR3189, MIR3190, MIR3193,
MIR3194, MIR3195, MIR3196, MIR3197, MIR3198-1, MIR3199-1, MIR3199-2, MIR31HG, MIR32, MIR3200, MIR3202-2, MIR320A, MIR320C1, MIR323B, MIR324, MIR326, MIR329-1, MIR329-2, MIR337, MIR33A, MIR33B, MIR342, MIR345, MIR34AHG, MIR34B,
MIR34C, MIR3591, MIR3609, MIR3611, MIR3613, MIR3616, MIR3617, MIR3619, MIR3621, MIR3622B, MIR3646, MIR3649, MIR3650, MIR3651, MIR3657, MIR3659HG, MIR365A, MIR365BHG, MIR3661, MIR3662, MIR3663, MIR3664, MIR3665, MIR3666, MIR3667HG,
MIR3671, MIR3675, MIR3677, MIR3678, MIR3679, MIR3680-1, MIR3681, MIR3681HG, MIR3682, MIR3688-1, MIR3689B, MIR3689D2, MIR3689E, MIR3689F, MIR3690, MIR3691, MIR371A, MIR372, MIR373, MIR374A, MIR375, MIR376A1, MIR376A2, MIR376C, MIR377,
MIR378A, MIR378C, MIR378D2HG, MIR378E, MIR378G, MIR378J, MIR380, MIR383, MIR3909, MIR3910-2, MIR3912, MIR3913-1, MIR3921, MIR3925, MIR3926-1, MIR3926-2, MIR3928, MIR3934, MIR3935, MIR3936, MIR3936HG, MIR3938, MIR3939, MIR3941, MIR3943,
MIR3944, MIR3945, MIR3945HG, MIR3972, MIR3973, MIR3976HG, MIR3977, MIR3978, MIR410, MIR411, MIR425, MIR4251, MIR4252, MIR4254, MIR4256, MIR4257, MIR4258, MIR4259, MIR4262, MIR4266, MIR4270, MIR4273, MIR4276, MIR4277, MIR4279,
MIR4280, MIR4280HG, MIR4281, MIR4285, MIR4287, MIR4288, MIR4289, MIR429, MIR4292, MIR4293, MIR4294, MIR4295, MIR4300HG, MIR4301, MIR4302, MIR4307HG, MIR4308, MIR4312, MIR4314, MIR4322, MIR4323, MIR4324, MIR4326, MIR4328, MIR4418,
MIR4421, MIR4422HG, MIR4423, MIR4425, MIR4428, MIR4429, MIR4432HG, MIR4433B, MIR4434, MIR4435-1, MIR4435-2, MIR4435-2HG, MIR4436A, MIR4437, MIR4438, MIR4439, MIR4448, MIR4449, MIR4450, MIR4452, MIR4453HG, MIR4456, MIR4457, MIR4458HG, MIR4460,
MIR4462, MIR4463, MIR4465, MIR4466, MIR4470, MIR4471, MIR4472-1, MIR4475, MIR4476, MIR4477A, MIR4477B, MIR4478, MIR4479, MIR4481, MIR4482, MIR4484, MIR4486, MIR4487, MIR4488, MIR4491, MIR4492, MIR4493, MIR4494, MIR449C, MIR4500HG,
MIR4503, MIR4505, MIR4507, MIR4508, MIR4511, MIR4512, MIR4513, MIR4515, MIR4518, MIR4519, MIR451B, MIR4520-2, MIR4521, MIR4522, MIR4524A, MIR4524B, MIR4525, MIR4526, MIR4527HG, MIR4529, MIR4530, MIR4531, MIR4535, MIR4536-1, MIR4537,
MIR4538, MIR4539, MIR454, MIR4540, MIR455, MIR4632, MIR4633, MIR4634, MIR4635, MIR4636, MIR4637, MIR4638, MIR4639, MIR4641, MIR4642, MIR4645, MIR4646, MIR4648, MIR4650-1, MIR4650-2, MIR4654, MIR4655, MIR4656, MIR4660, MIR4661,
MIR4662B, MIR4663, MIR4664, MIR4665, MIR4666A, MIR4667, MIR4669, MIR4672, MIR4673, MIR4674, MIR4676, MIR4678, MIR4679-1, MIR4681, MIR4684, MIR4686, MIR4690, MIR4692, MIR4693, MIR4695, MIR4696, MIR4697HG, MIR4698, MIR4703, MIR4706,
MIR4708, MIR4710, MIR4711, MIR4713, MIR4715, MIR4716, MIR4717, MIR4726, MIR4727, MIR4729, MIR4730, MIR4733, MIR4733HG, MIR4734, MIR4736, MIR4737, MIR4739, MIR4740, MIR4742, MIR4744, MIR4746, MIR4749, MIR4752, MIR4753, MIR4754,
MIR4756, MIR4757, MIR4765, MIR4766, MIR4767, MIR4769, MIR4770, MIR4773-1, MIR4774, MIR4780, MIR4783, MIR4787, MIR4790, MIR4794, MIR4795, MIR4799, MIR4802, MIR4804, MIR486-1, MIR486-2, MIR489, MIR491, MIR493, MIR495, MIR496,
MIR4999, MIR499A, MIR499B, MIR5002, MIR5003, MIR5007, MIR5009, MIR502, MIR503, MIR505, MIR508, MIR5087, MIR5088, MIR5089, MIR5091, MIR5092, MIR5093, MIR5094, MIR514B, MIR515-2, MIR5188, MIR5189, MIR518F, MIR5191, MIR5192,
MIR5194, MIR5195, MIR5197, MIR519C, MIR519D, MIR520A, MIR520B, MIR520H, MIR521-1, MIR521-2, MIR524, MIR525, MIR532, MIR539, MIR541, MIR542, MIR545, MIR548A2, MIR548A3, MIR548AA1, MIR548AA2, MIR548AC, MIR548AD, MIR548AG1, MIR548AG2,
MIR548AJ1, MIR548AL, MIR548AM, MIR548AQ, MIR548AU, MIR548AW, MIR548AY, MIR548BB, MIR548D1, MIR548E, MIR548F1, MIR548H1, MIR548H2, MIR548J, MIR548K, MIR548N, MIR548V, MIR548X2, MIR548XHG, MIR548Y, MIR548Z, MIR550A1, MIR550A2, MIR550A3, MIR550B1,
MIR550B2, MIR551A, MIR551B, MIR554, MIR556, MIR5571, MIR5582, MIR5583-1, MIR5585, MIR5588, MIR5591, MIR563, MIR567, MIR5681A, MIR5681B, MIR5682, MIR5684, MIR5687, MIR5689, MIR5689HG, MIR5690, MIR5691, MIR5692A2, MIR5693, MIR5694,
MIR5695, MIR5696, MIR5697, MIR5698, MIR5699, MIR570, MIR5700, MIR5705, MIR5706, MIR5707, MIR5708, MIR571, MIR572, MIR5739, MIR574, MIR5787, MIR579, MIR580, MIR583HG, MIR584, MIR587, MIR589, MIR590, MIR591, MIR592,
MIR595, MIR597, MIR602, MIR6068, MIR6069, MIR6070, MIR6071, MIR6072, MIR6075, MIR6076, MIR6077, MIR6079, MIR608, MIR6080, MIR6081, MIR6088, MIR6089, MIR609, MIR6090, MIR610, MIR6127, MIR6128, MIR613, MIR6131, MIR6133,
MIR615, MIR616, MIR6165, MIR617, MIR618, MIR619, MIR620, MIR621, MIR623, MIR625, MIR629, MIR633, MIR634, MIR635, MIR638, MIR640, MIR641, MIR644A, MIR646, MIR647, MIR648, MIR649, MIR6499, MIR6500, MIR6504,
MIR6507, MIR6508, MIR6509, MIR6512, MIR6515, MIR652, MIR654, MIR656, MIR659, MIR661, MIR662, MIR663B, MIR664A, MIR665, MIR670HG, MIR6718, MIR6719, MIR6720, MIR6726, MIR6728, MIR6730, MIR6736, MIR6737, MIR6738, MIR6745,
MIR6749, MIR6752, MIR6754, MIR6759, MIR6760, MIR6768, MIR6769A, MIR6769B, MIR6771, MIR6772, MIR6774, MIR6775, MIR6777, MIR6779, MIR6780A, MIR6780B, MIR6781, MIR6782, MIR6783, MIR6784, MIR6786, MIR6788, MIR6790, MIR6795, MIR6796,
MIR6797, MIR6798, MIR6799, MIR6801, MIR6802, MIR6807, MIR6810, MIR6811, MIR6812, MIR6813, MIR6814, MIR6815, MIR6816, MIR6819, MIR6821, MIR6825, MIR6828, MIR6829, MIR6832, MIR6833, MIR6835, MIR6841, MIR6846, MIR6851, MIR6853,
MIR6855, MIR6858, MIR6859-1, MIR6859-4, MIR6860, MIR6864, MIR6870, MIR6871, MIR6874, MIR6877, MIR6879, MIR6881, MIR6888, MIR6891, MIR6892, MIR6893, MIR6894, MIR7-2, MIR7-3, MIR7-3HG, MIR708, MIR7111, MIR7150, MIR7152, MIR7153,
MIR7155, MIR7157, MIR7159, MIR7161, MIR744, MIR759, MIR760, MIR762, MIR762HG, MIR764, MIR766, MIR767, MIR769, MIR770, MIR7843, MIR7845, MIR7848, MIR7849, MIR7850, MIR7851, MIR7853, MIR7854, MIR7973-1, MIR7973-2, MIR7974,
MIR7975, MIR7976, MIR7977, MIR8057, MIR8058, MIR8059, MIR8061, MIR8062, MIR8063, MIR8064, MIR8067, MIR8075, MIR8077, MIR8079, MIR8080, MIR8083, MIR8086, MIR8087, MIR873, MIR874, MIR877, MIR887, MIR889, MIR892A, MIR9-1,
MIR9-1HG, MIR9-3HG, MIR920, MIR924HG, MIR93, MIR933, MIR941-1, MIR941-2, MIR941-3, MIR941-4, MIR941-5, MIR942, MIR944, MIR9500, MIR96, MIR99A, MIR99AHG, MIR99B, MIRLET7A1, MIRLET7A1HG, MIRLET7A2, MIRLET7C, MIRLET7E, MIRLET7F1, MIRLET7G,
MIRLET7I, MIRLET7IHG, MIS12, MIS18A, MIS18BP1, MISFA, MISO1, MISP, MISP3, MITD1, MITF, MIX23, MIXL1, MKI67, MKKS, MKLN1, MKLN1-AS, MKNK1, MKNK2, MKRN1, MKRN2, MKRN2OS, MKRN3, MKRN4P, MKS1,
MKX, MLANA, MLC1, MLEC, MLECP1, MLF1, MLF1-DT, MLF2, MLH1, MLH3, MLIP-IT1, MLKL, MLLT1, MLLT10, MLLT11, MLLT3, MLLT6, MLPH, MLST8, MLX, MLXIP, MLXIPL, MLYCD, MMAB, MMACHC,
MMADHC, MMD, MME, MMEL1, MMGT1, MMP1, MMP10, MMP11, MMP13, MMP14, MMP15, MMP16, MMP17, MMP19, MMP2, MMP20, MMP20-AS1, MMP24, MMP24OS, MMP25, MMP26, MMP28, MMP3, MMP7, MMP8,
MMP9, MMRN1, MMRN2, MMS19, MMS22L, MMUT, MN1, MNAT1, MND1, MNDA, MNMIP1, MNS1, MNT, MNX1, MOAP1, MOB1A, MOB1AP1, MOB1B, MOB2, MOB3A, MOB3B, MOB3C, MOB4, MOBP, MOCOS,
MOCS1, MOCS2, MOCS2-DT, MOCS3, MOG, MOGAT1, MOGAT2, MOGAT3, MOGS, MOK, MON1A, MON1B, MON2, MON2-AS1, MORC1, MORC2, MORC2-AS1, MORC3, MORC4, MORF4L1, MORF4L1P5, MORF4L2, MORN1, MORN2, MORN3,
MORN4, MORN5, MOS, MOSMO, MOSPD1, MOSPD2, MOSPD3, MOV10, MOV10L1, MOXD1, MOXD2P, MPC1, MPC1L, MPC2, MPDU1, MPDU1-AS1, MPDZ, MPEG1, MPG, MPHOSPH10, MPHOSPH10P1, MPHOSPH6, MPHOSPH8, MPHOSPH9, MPI,
MPIG6B, MPLKIP, MPND, MPO, MPP1, MPP2, MPP3, MPP4, MPP7, MPPE1, MPPED2, MPRIP, MPST, MPV17, MPV17L, MPV17L2, MPV17L2P1, MPZ, MPZL1, MPZL2, MPZL3, MR1, MRAP, MRAP-AS1, MRAP2,
MRAS, MRC2, MRE11, MREG, MREGP1, MRFAP1, MRFAP1L1, MRFAP1L2, MRGBP, MRGPRD, MRGPRE, MRGPRF, MRGPRF-AS1, MRGPRG, MRGPRG-AS1, MRGPRX10P, MRGPRX12P, MRGPRX13P, MRGPRX2, MRGPRX3, MRI1, MRLN, MRM1, MRM2, MRM3,
MRM3P1, MRM3P2, MRNIP, MRNIP-DT, MRO, MROCKI, MROH1, MROH2A, MROH2B, MROH3P, MROH5, MROH6, MROH7, MROH7-TTC4, MROH8, MROH9, MRPL1, MRPL10, MRPL11, MRPL12, MRPL13, MRPL14, MRPL15, MRPL16, MRPL17,
MRPL18, MRPL19, MRPL2, MRPL20, MRPL20-AS1, MRPL21, MRPL22, MRPL22P1, MRPL24, MRPL27, MRPL28, MRPL2P1, MRPL3, MRPL30, MRPL32, MRPL33, MRPL34, MRPL35, MRPL35P2, MRPL36, MRPL37, MRPL38, MRPL39, MRPL4, MRPL40,
MRPL40P1, MRPL41, MRPL42, MRPL42P6, MRPL43, MRPL44, MRPL45, MRPL46, MRPL47, MRPL48, MRPL49, MRPL49P1, MRPL50, MRPL51, MRPL52, MRPL53, MRPL54, MRPL55, MRPL57, MRPL57P1, MRPL57P3, MRPL57P7, MRPL57P8, MRPL58, MRPL9,
MRPS10, MRPS10P1, MRPS11, MRPS12, MRPS14, MRPS15, MRPS16, MRPS17, MRPS18A, MRPS18B, MRPS18C, MRPS2, MRPS21, MRPS21P5, MRPS21P7, MRPS21P8, MRPS22, MRPS23, MRPS24, MRPS25, MRPS26, MRPS27, MRPS28, MRPS30, MRPS30-DT,
MRPS31, MRPS31P1, MRPS31P5, MRPS33, MRPS34, MRPS35, MRPS36P3, MRPS5, MRPS6, MRPS6P1, MRPS7, MRPS7P1, MRPS9, MRPS9-AS1, MRPS9-AS2, MRRF, MRS2, MRS2P1, MRTFA, MRTFA-AS1, MRTFB, MRTO4, MS4A1, MS4A10, MS4A13,
MS4A14, MS4A15, MS4A18, MS4A19P, MS4A3, MS4A4A, MS4A4E, MS4A5, MS4A6A, MS4A6E, MS4A7, MS4A8, MSANTD1, MSANTD2, MSANTD2-AS1, MSANTD2P1, MSANTD3, MSANTD3-TMEFF1, MSANTD4, MSC, MSC-AS1, MSGN1, MSH2, MSH2-OT1, MSH3,
MSH4, MSH5, MSH5-SAPCD1, MSH6, MSI1, MSI2, MSL1, MSL2, MSL3, MSL3P1, MSLN, MSMB, MSMO1, MSMP, MSN, MSR1, MSRA, MSRB1, MSRB2, MSRB3, MSS51, MST1, MST1L, MST1R, MSTO1,
MSX1, MT-ATP6, MT-ATP8, MT-CO1, MT-CO2, MT-CO3, MT-CYB, MT-ND1, MT-ND2, MT-ND3, MT-ND4, MT-ND4L, MT-ND5, MT-ND6, MT-RNR1, MT-RNR2, MT-TA, MT-TC, MT-TD, MT-TE, MT-TF, MT-TG, MT-TH, MT-TI, MT-TK,
MT-TL1, MT-TL2, MT-TM, MT-TN, MT-TP, MT-TQ, MT-TR, MT-TS1, MT-TS2, MT-TT, MT-TV, MT-TW, MT-TY, MT1A, MT1B, MT1E, MT1F, MT1G, MT1H, MT1HL1, MT1IP, MT1JP, MT1M, MT1P3, MT1X,
MT2A, MT3, MTA1, MTA2, MTA3, MTAP, MTARC1, MTARC2, MTATP6P1, MTATP6P10, MTATP6P17, MTATP6P2, MTATP6P26, MTATP6P30, MTATP6P31, MTATP8P1, MTBP, MTCH1, MTCH2, MTCH2P1, MTCH2P2, MTCH2P3, MTCH2P4, MTCL1, MTCL2,
MTCL3, MTCO1P11, MTCO1P12, MTCO1P14, MTCO1P18, MTCO1P20, MTCO1P21, MTCO1P23, MTCO1P24, MTCO1P3, MTCO1P31, MTCO1P44, MTCO1P5, MTCO1P52, MTCO1P54, MTCO1P58, MTCO2P12, MTCO2P15, MTCO2P20, MTCO2P21, MTCO2P24, MTCO2P31, MTCO2P32, MTCO2P33, MTCO2P5
